# SNUC4

Organism: Homo sapiens
Source: Harmonizome dataset CCLE Cell Line Gene Expression Profiles
Set type: cell line
Association: gene-cell line associations by differential expression of gene across cell lines
Measurement: gene expression by microarray

cell line derived from large_intestine (Cancer Cell Line Encyclopedia)

High expression (232):
NXPE4, GOLIM4, ST6GALNAC1, FFAR4, CBLIF, SMPDL3B, NXPE1, ISX, ZNF575, CASP6, FCAMR, SLC28A2, KIF9, CES3, KLHL26, PTGDR, TNFRSF11A, MLYCD, LARS2, SAMD13, PDSS2, RIPK3, RGS11, AKAP7, ZDHHC3,
SLC67A2, TMEM63A, SLC9A2, KLF3, TMEM144, ALDH1B1, ARHGAP44, UGT2B15, ADH1C, SMAGP, MUC3A, HSD11B2, LEFTY1, MTA2, PANK1, ETFA, LOC200772, C9orf152, NDUFA10, ARHGAP32, NRARP, CASP5, REPS2, CAAP1, MLEC,
APOBR, IHH, GPR15LG, RSL1D1, METAP1, MCAT, FRK, CDX2, AFG2B, AFG3L2, NAT2, RASL11A, TLN2, SI, CFTR, CFAP92, FUT3, ARHGAP27, TCAIM, MLXIP, CNNM4, GSKIP, FHIP1B, PREP, PFKFB2,
MT1G, RBM47, CDHR1, SLC27A2, ADH1A, ABHD12B, PCSK9, GGT6, LRRC19, CFAP263, LRRC31, TNMD, TTPA, SPAG1, GLCE, PTPRO, ADH6, ACAA2, ASCL2, CYB5D1, MT1M, SLC35D1, FDFT1, SAMD5, CDX1,
DSC2, UTS2, RAVER2, LIPF, IVD, FAM3D, CRLS1, DFFB, GFPT1, AGR3, QRSL1, TBC1D12, RELCH, ZNF169, CYP2J2, EPHB2, TMEM168, LRATD1, CATSPERB, MRPL16, MOGAT2, ATP10B, GPA33, AIFM3, TRIM2,
PDZD8, UQCRC1, CMAS, FCSK, BCKDHB, NOX1, STARD5, ZNF511, PIGN, EPB41L2, CPT2, RABL6, NEK4, SH3BGRL2, LOC100652770, SP8, COQ2, LOC100506125, SIAE, TRMT10A, RAB40C, SULT1B1, SRPK1, AKAP1, PHGR1,
SLC5A1, PGGT1B, HADH, SACK1E, LRRC75A, HOXA13, MCCC2, ART3, MTCH2, IL33, MAOA, NR1I2, TDP2, ABCB1, LIMK2, RPL22L1, ETS2, CALML4, ARHGAP27P1, CASK, CMPK1, ANKS4B, ZIC5, FAM117B, ATP2C2,
TM9SF3, ACOT11, RSPH1, PDE12, GOT2, TUFM, RTN4RL1, PARM1, MEP1A, CLN3, EFCC1, PRXL2B, GMDS, HEPH, DGKQ, SATB2, NR3C2, ATP5F1B, TRABD2A, UGT8, FASTKD2, GPR35, XKRX, PAQR8, GNPNAT1,
CCNO, PKP2, GCNT3, FXN, TPRN, TTC19, FUT4, POC1B, MRPL2, RABEP2, MYO1D, RFX6, EOMES, ZSWIM5, AXDND1, FRYL, SLCO1B3, CLCN3, FSIP2, SMG7, MT3, FZD5, FBXO34, CDH17, DENND4C,
MRPS35, FBXO31, BEND3, ARHGEF10L, ALDH2, HMGCR, HDHD3

Low expression (177):
RBBP7 TRIM33 AIP OXSM PRSS21 FAM107A FAM199X ELOA USP9X TRIM55 KRT83 EMC3 LOC100507642 SDCCAG8 MNAT1 ZNF615 CFAP46 LTN1 TAFA4 KCNN1 ZNF350 TRBV25-1 PHKG1 RGL4 UGCG
POU5F2 EDNRA LOC284561 AP1M1 SPINT3 CERK KNOP1 CLEC2D IFI6 NRAD1 DNAI2 RNF115 JAKMIP1 TEX22 SLC9A3 HOXB4 USP11 FAM229B MSH3 PRMT6 SCRG1 ADGRL4 MUSK LOC100506844 VEGFB
ABHD8 FAM209B ADAMTS9-AS2 AK5 OR7A5 ZNF512B LINC00458 ZNF536 LOC151760 LOC100288123 RBM45 FABP3 EID2B PRX FXYD1 SHH RNF113A TMEM94 PALM2AKAP2 CD7 TGFBRAP1 PYDC1 CLCN4 OSBPL8 ZNF333
CHM TSPAN31 HTR7P1 TMEM91 CSF1R RAB3GAP2 PIK3CA STARD6 GNB1 COX6B2 GNAI3 LOC400099 PTCHD4 SUPT5H KDM4D GIT2 MYL6B NACAD MOSMO NEGR1 HSPH1 TIGIT SLC17A2 ADAM32 OR3A2
PGBD4 PDZD4 FOXE1 ZNF229 PROCA1 CNPY4 MCF2 SPRR2G MAGEA8 WNK1 PACS1 PPP1R18 TYW2 KCNH1 CD79B RCN3 ZSWIM3 CTNNBL1 E2F3 GBA3 RP1L1 RGS9 FKBP10 SPATA42 CHD6
MAP10 TRAV16 IPO7 ZNF134 HOXC8 PLEKHG4B PAN3-AS1 FCRLA ZNF747 NR3C1 MGC27382 MAGI2-AS3 CALCR C12orf76 EFCAB6 BMPER RAMP3 HS3ST2 GPR26 TMEM151B CYP24A1 EPS15L1 SSBP2 PDS5B EHD3
RBMS1 SEL1L2 NSG1 SPOCK3 HS3ST3B1 CRMA ESRG PCDHB9 DUT IFT57 BHLHE23 NCR2 TGFB3 CTNNA1 LOC100128840 CC2D2A CHST10 MAP6 KIR2DS4 LOC100128288 MAGEA4 PCDHGC3 SIRPB2 LOC100505515 GPIHBP1
CFAP276 IFT81
